Organism: Mus musculus
Source: Enrichr library TRRUST Transcription Factors 2019
Set type: curated targets of a transcription factor
Resource: https://www.grnpedia.org/trrust/

Genes (71):
Ache, Bax, Birc5, Bnip3, Cacna1h, Cat, Ccl2, Ccnd1, Ccnd2, Cdk5r1, Cdkn1c, Cdkn2d, Chrna7, Crebbp, Cxcl2, Eno1, Epo, F3, Fas, Fgf2, Gadd45a, Gadd45b, Ggps1, Gnrh1, Ngb,
Hsd11b2, Icam1, Ifngr1, Igf1r, Il12a, Il1b, Il2, Il4, Itga7, Itgb6, Jun, Jund, Lhb, Ltb, Map1lc3b, Mapk14, Mapk8, Met, Mmp14, Mmp9, Ndrg1, Ngfr, Nr4a1, Ntrk1, Id3,
Pdx1, Pnmt, Ppp1r1b, Pten, Ptges, Ptges2, Ptprz1, Rcan1, Serpine1, Smad7, Socs1, Stim1, Syn2, Tgfbr2, Th, Thbs1, Tk1, Tnf, Trp53, Trp73, Wnt4

Gene set: EGR1 mouse
